Disease: acute myeloid leukemia
Species: Caenorhabditis elegans
Database: Alliance of Genome Resources disease annotations
Description: A myeloid leukemia that is characterized by the rapid growth of abnormal white blood cells that accumulate in the bone marrow and interfere with the production of normal blood cells.
Identifier: DOID:9119
Synonyms: acute myeloblastic leukaemia; acute myeloblastic leukemia; acute myeloblastic leukemias; Acute Myelocytic Leukemia; Acute Myelocytic Leukemias; acute myelogenous leukaemia
Parent terms: is a myeloid leukemia
Child terms with annotated genes: acute promyelocytic leukemia (7); acute erythroid leukemia (1); acute myelomonocytic leukemia (4); acute megakaryocytic leukemia (9); acute monocytic leukemia (1)
Evidence codes: IEA electronic annotation

Associated genes (138):
- cyp-34A9 (CYtochrome P450 family): implicated via orthology, IEA based on CYP2B6 (Hsa), CYP2D6 (Hsa); IEA based on CYP2D6 (Hsa)
- met-1 (Histone-lysine N-methyltransferase): implicated via orthology, IEA based on NSD1 (Hsa)
- F43C11.8 (RING-type domain-containing protein): implicated via orthology, IEA based on MEFV (Hsa)
- C28G1.6 (RING-type domain-containing protein): implicated via orthology, IEA based on MEFV (Hsa)
- acs-13 (Long-chain-fatty-acid--CoA ligase): implicated via orthology, IEA based on ACSL6 (Hsa)
- xpd-1 (General transcription and DNA repair factor IIH helicase subunit XPD): implicated via orthology, IEA based on ERCC2 (Hsa)
- chil-15 (GH18 domain-containing protein): marker via orthology, IEA based on CHI3L1 (Hsa)
- cki-2 (Cyclin-dependent kinase inhibitor domain-containing protein): implicated via orthology, IEA based on CDKN1B (Hsa)
- pat-2 (Integrin alpha pat-2): implicated via orthology, IEA based on ITGAV (Hsa)
- arid-1 (AT-rich interactive domain-containing protein arid-1): implicated via orthology, IEA based on Arid4a (Mmu)
- cyp-33C9 (CYtochrome P450 family): implicated via orthology, IEA based on CYP2B6 (Hsa), CYP2D6 (Hsa); IEA based on CYP2D6 (Hsa)
- npp-10 (Nuclear pore complex protein Nup98): implicated via orthology, IEA based on NUP145 (Sce)
- gpx-3 (Glutathione peroxidase 3): implicated via orthology, IEA based on GPX1 (Hsa)
- gst-1 (Glutathione S-transferase P): implicated via orthology, IEA based on GSTP1 (Hsa)
- zfp-1 (Zinc finger protein zfp-1): implicated via orthology, IEA based on MLLT10 (Hsa)
- rnt-1 (Runt-related transcription factor rnt-1): implicated via orthology, IEA based on RUNX1 (Hsa)
- rcs-1 (RING-type domain-containing protein): implicated via orthology, IEA based on MEFV (Hsa)
- cyp-33E1 (CYtochrome P450 family): implicated via orthology, IEA based on CYP2B6 (Hsa), CYP2D6 (Hsa); IEA based on CYP2D6 (Hsa)
- F56A4.3 (GST N-terminal domain-containing protein): implicated via orthology, IEA based on GSTP1 (Hsa)
- cyp-33D3 (CYtochrome P450 family): implicated via orthology, IEA based on CYP2B6 (Hsa), CYP2D6 (Hsa); IEA based on CYP2D6 (Hsa)
- unc-112 (Protein unc-112): marker via orthology, IEA based on FERMT2 (Hsa), FERMT3 (Hsa)
- zyx-1 (Zyxin): implicated via orthology, IEA based on LPP (Hsa)
- cyp-35A3 (CYtochrome P450 family): implicated via orthology, IEA based on CYP2B6 (Hsa), CYP2D6 (Hsa); IEA based on CYP2D6 (Hsa)
- cyp-35C1 (CYtochrome P450 family): implicated via orthology, IEA based on CYP2B6 (Hsa), CYP2D6 (Hsa); IEA based on CYP2D6 (Hsa)
- cyp-35A2 (CYtochrome P450 family): implicated via orthology, IEA based on CYP2B6 (Hsa), CYP2D6 (Hsa); IEA based on CYP2D6 (Hsa)
- sli-1 (E3 ubiquitin-protein ligase CBL): implicated via orthology, IEA based on CBL (Hsa)
- cyp-33C11 (CYtochrome P450 family): implicated via orthology, IEA based on CYP2B6 (Hsa), CYP2D6 (Hsa); IEA based on CYP2D6 (Hsa)
- cyp-36A1 (putative cytochrome P450 CYP36A1): implicated via orthology, IEA based on CYP2B6 (Hsa), CYP2D6 (Hsa); IEA based on CYP2D6 (Hsa)
- cyp-34A7 (CYtochrome P450 family): implicated via orthology, IEA based on CYP2D6 (Hsa); IEA based on CYP2B6 (Hsa), CYP2D6 (Hsa)
- unc-57 (Endophilin-A homolog): implicated via orthology, IEA based on SH3GL1 (Hsa)
- mrp-1 (ABC-type glutathione-S-conjugate transporter): marker via orthology, IEA based on ABCC3 (Hsa)
- cyp-35D1 (putative cytochrome P450 cyp-35D1): implicated via orthology, IEA based on CYP2D6 (Hsa); IEA based on CYP2B6 (Hsa), CYP2D6 (Hsa)
- gpi-1 (Glucose-6-phosphate isomerase): marker via orthology, IEA based on GPI (Hsa)
- mthf-1 (putative methylenetetrahydrofolate reductase (NADPH)): implicated via orthology, IEA based on MTHFR (Hsa)
- cyp-34A8 (CYtochrome P450 family): implicated via orthology, IEA based on CYP2D6 (Hsa); IEA based on CYP2B6 (Hsa), CYP2D6 (Hsa)
- cyp-33A1 (CYtochrome P450 family): implicated via orthology, IEA based on CYP2B6 (Hsa), CYP2D6 (Hsa); IEA based on CYP2D6 (Hsa)
- F56A4.4 (GST N-terminal domain-containing protein): implicated via orthology, IEA based on GSTP1 (Hsa)
- cyp-14A3 (CYtochrome P450 family): implicated via orthology, IEA based on CYP2D6 (Hsa)
- cyp-14A2 (CYtochrome P450 family): implicated via orthology, IEA based on CYP2D6 (Hsa)
- cyp-33E2 (CYtochrome P450 family): implicated via orthology, IEA based on CYP2B6 (Hsa), CYP2D6 (Hsa); IEA based on CYP2D6 (Hsa)
- cyp-35B1 (CYtochrome P450 family): implicated via orthology, IEA based on CYP2D6 (Hsa); IEA based on CYP2B6 (Hsa), CYP2D6 (Hsa)
- cyp-33C4 (CYtochrome P450 family): implicated via orthology, IEA based on CYP2B6 (Hsa), CYP2D6 (Hsa); IEA based on CYP2D6 (Hsa)
- chil-24 (GH18 domain-containing protein): marker via orthology, IEA based on CHI3L1 (Hsa)
- let-23 (Receptor tyrosine-protein kinase let-23;receptor protein-tyrosine kinase): implicated via orthology, IEA based on ERBB3 (Hsa)
- pag-3 (Zinc finger protein GFI1 homolog pag-3): marker via orthology, IEA based on GFI1B (Hsa) | implicated via orthology, IEA based on GFI1 (Hsa)
- ast-1 (Transcription factor ast-1): implicated via orthology, IEA based on ERG (Hsa)
- cyp-34A10 (CYtochrome P450 family): implicated via orthology, IEA based on CYP2D6 (Hsa); IEA based on CYP2B6 (Hsa), CYP2D6 (Hsa)
- abl-1 (F-actin binding domain-containing protein;Tyrosine-protein kinase;Tyrosine-protein kinase abl-1): implicated via orthology, IEA based on ABL1 (Hsa)
- cyp-35A5 (CYtochrome P450 family): implicated via orthology, IEA based on CYP2B6 (Hsa), CYP2D6 (Hsa); IEA based on CYP2D6 (Hsa)
- gsr-1 (Glutathione reductase, mitochondrial): marker via orthology, IEA based on GSR (Hsa)
- trt-1 (Telomerase reverse transcriptase): marker via orthology, IEA based on TERT (Hsa) | implicated via orthology, IEA based on TERT (Hsa)
- cyd-1 (G1/S-specific cyclin-D): marker via orthology, IEA based on CCND1 (Hsa)
- sod-3 (Superoxide dismutase): marker via orthology, IEA based on SOD2 (Hsa) | implicated via orthology, IEA based on SOD2 (Hsa)
- chil-18 (GH18 domain-containing protein): marker via orthology, IEA based on CHI3L1 (Hsa)
- crt-1 (Calreticulin): marker via orthology, IEA based on CALR (Hsa)
- sahd-1 (Deoxynucleoside triphosphate triphosphohydrolase sahd-1): implicated via orthology, IEA based on SAMHD1 (Hsa)
- ver-1 (Protein ver-1): implicated via orthology, IEA based on Flt3 (Mmu)
- apc-2 (Anaphase-promoting complex subunit 2): marker via orthology, IEA based on ANAPC2 (Hsa)
- cyp-33C2 (CYtochrome P450 family): implicated via orthology, IEA based on CYP2B6 (Hsa), CYP2D6 (Hsa); IEA based on CYP2D6 (Hsa)
- ZK1240.1 (RING-type domain-containing protein): implicated via orthology, IEA based on MEFV (Hsa)
- wht-4 (ABC transporter domain-containing protein): marker via orthology, IEA based on ABCG2 (Hsa)
- gst-41 (glutathione transferase): implicated via orthology, IEA based on GSTP1 (Hsa)
- dach-1 (CYtochrome P450 family): implicated via orthology, IEA based on CYP2D6 (Hsa); IEA based on CYP2B6 (Hsa), CYP2D6 (Hsa)
- gst-23 (Glutathione S-transferase): implicated via orthology, IEA based on GSTM1 (Hsa); IEA based on GSTM1 (Hsa), GSTP1 (Hsa)
- mes-2 (Histone-lysine N-methyltransferase mes-2): implicated via orthology, IEA based on EZH2 (Hsa) | marker via orthology, IEA based on EZH2 (Hsa)
- cyp-34A1 (CYtochrome P450 family): implicated via orthology, IEA based on CYP2D6 (Hsa); IEA based on CYP2B6 (Hsa), CYP2D6 (Hsa)
- cyp-23A1 (CYtochrome P450 family): implicated via orthology, IEA based on CYP2B6 (Hsa), CYP2D6 (Hsa); IEA based on CYP2D6 (Hsa)
- nob-1 (Homeobox protein nob-1): implicated via orthology, IEA based on HOXA9 (Hsa)
- cyp-33C7 (CYtochrome P450 family): implicated via orthology, IEA based on CYP2B6 (Hsa), CYP2D6 (Hsa); IEA based on CYP2D6 (Hsa)
- cki-1 (Cyclin-dependent kinase inhibitor 1): implicated via orthology, IEA based on CDKN1B (Hsa)
- php-3 (Homeobox protein php-3): implicated via orthology, IEA based on HOXA9 (Hsa)
- sod-2 (Superoxide dismutase): marker via orthology, IEA based on SOD2 (Hsa) | implicated via orthology, IEA based on SOD2 (Hsa)
- gst-10 (Glutathione S-transferase P 10;glutathione transferase): implicated via orthology, IEA based on GSTM1 (Hsa), GSTP1 (Hsa); IEA based on GSTM1 (Hsa)
- gst-25 (Glutathione S-transferase): implicated via orthology, IEA based on GSTP1 (Hsa)
- cyp-34A2 (CYtochrome P450 family): implicated via orthology, IEA based on CYP2D6 (Hsa); IEA based on CYP2B6 (Hsa), CYP2D6 (Hsa)
- swsn-9 (Bromo domain-containing protein): implicated via orthology, IEA based on BRD7 (Hsa) | marker via orthology, IEA based on BRD7 (Hsa)
- cyp-33C1 (CYtochrome P450 family): implicated via orthology, IEA based on CYP2B6 (Hsa), CYP2D6 (Hsa); IEA based on CYP2D6 (Hsa)
- cyp-14A5 (CYtochrome P450 family): implicated via orthology, IEA based on CYP2D6 (Hsa)
- cyp-33C12 (CYtochrome P450 family): implicated via orthology, IEA based on CYP2B6 (Hsa)
- C54D10.10 (BPTI/Kunitz inhibitor domain-containing protein): implicated via orthology, IEA based on TFPI2 (Hsa)
- gcp-2.2 (N-acetylated-alpha-linked acidic dipeptidase 2): marker via orthology, IEA based on TFR2 (Hsa)
- rsp-4 (putative splicing factor, arginine/serine-rich 4): implicated via orthology, IEA based on SRSF2 (Hsa)
- chil-13 (GH18 domain-containing protein): marker via orthology, IEA based on CHI3L1 (Hsa)
- cht-1 (putative endochitinase): marker via orthology, IEA based on CHI3L1 (Hsa)
- cin-4 (DNA topoisomerase-like protein cin-4): implicated via orthology, IEA based on TOP2 (Sce)
- sem-4 (Spalt-like protein sem-4): implicated via orthology, IEA based on SALL4 (Hsa)
- cya-1 (G2/mitotic-specific cyclin-A1): marker via orthology, IEA based on CCNA1 (Hsa)
- chil-2 (GH18 domain-containing protein): marker via orthology, IEA based on CHI3L1 (Hsa)
- ver-4 (Tyrosine-protein kinase receptor ver-4): implicated via orthology, IEA based on Flt3 (Mmu)
- cyp-33C3 (CYtochrome P450 family): implicated via orthology, IEA based on CYP2D6 (Hsa); IEA based on CYP2B6 (Hsa), CYP2D6 (Hsa)
- prp-8 (Pre-mRNA-splicing factor 8 homolog): implicated via orthology, IEA based on PRP8 (Sce)
- wht-2 (ABC transporter domain-containing protein): marker via orthology, IEA based on ABCG2 (Hsa)
- ZK1240.3 (RING-type domain-containing protein): implicated via orthology, IEA based on MEFV (Hsa)
- cyp-35B3 (CYtochrome P450 family): implicated via orthology, IEA based on CYP2B6 (Hsa), CYP2D6 (Hsa); IEA based on CYP2D6 (Hsa)
- cbp-1 (Protein cbp-1): implicated via orthology, IEA based on CREBBP (Hsa), Crebbp (Mmu)
- cyp-35A4 (CYtochrome P450 family): implicated via orthology, IEA based on CYP2D6 (Hsa); IEA based on CYP2B6 (Hsa), CYP2D6 (Hsa)
- wht-8 (ABC transporter domain-containing protein): marker via orthology, IEA based on ABCG2 (Hsa)
- ZK1240.9 (RING-type domain-containing protein): implicated via orthology, IEA based on MEFV (Hsa)
- idh-1 (Isocitrate dehydrogenase): implicated via orthology, IEA based on IDH1 (Hsa)
- ercc-1 (ERCC1-like central domain-containing protein): implicated via orthology, IEA based on ERCC1 (Hsa)
- ZK1240.2 (RING-type domain-containing protein): implicated via orthology, IEA based on MEFV (Hsa)
- npp-14 (Nuclear pore complex protein 14): implicated via orthology, IEA based on NUP214 (Hsa)
- Y45G12C.3 (GST N-terminal domain-containing protein): implicated via orthology, IEA based on GSTP1 (Hsa)
- mtrr-1 (Methionine synthase reductase): implicated via orthology, IEA based on MTRR (Hsa)
- W01A11.1 (Epoxide hydrolase;Microsomal epoxide hydrolase): implicated via orthology, IEA based on EPHX1 (Hsa)
- cyp-33C6 (CYtochrome P450 family): implicated via orthology, IEA based on CYP2B6 (Hsa), CYP2D6 (Hsa); IEA based on CYP2D6 (Hsa)
- unc-11 (Phosphatidylinositol-binding clathrin assembly protein unc-11): implicated via orthology, IEA based on PICALM (Hsa)
- wht-6 (ABC transporter domain-containing protein): marker via orthology, IEA based on ABCG2 (Hsa)
- wht-5 (ABC transporter domain-containing protein): marker via orthology, IEA based on ABCG2 (Hsa)
- egl-15 (Myoblast growth factor receptor egl-15;receptor protein-tyrosine kinase): implicated via orthology, IEA based on FGFR1 (Hsa)
- rsp-1 (putative splicing factor, arginine/serine-rich 1): marker via orthology, IEA based on SRSF4 (Hsa)
- let-60 (Ras protein let-60): implicated via orthology, IEA based on KRAS (Hsa), Kras (Mmu), NRAS (Hsa); IEA based on NRAS (Hsa)
- top-2 (DNA topoisomerase 2 top-2): implicated via orthology, IEA based on TOP2 (Sce)
- tyms-1 (Thymidylate synthase): implicated via orthology, IEA based on TYMS (Hsa)
- elt-1 (GATA-type domain-containing protein;Transcription factor elt-1): implicated via orthology, IEA based on GATA2 (Hsa) | marker via orthology, IEA based on GATA2 (Hsa); IEA based on GATA1 (Hsa), GATA2 (Hsa)
- cyp-35B2 (CYtochrome P450 family): implicated via orthology, IEA based on CYP2B6 (Hsa), CYP2D6 (Hsa); IEA based on CYP2D6 (Hsa)
- sftb-1 (Splicing factor 3B subunit 1 domain-containing protein): implicated via orthology, IEA based on HSH155 (Sce)
- C45B11.6 (Epoxide hydrolase): implicated via orthology, IEA based on EPHX1 (Hsa)
- cyp-35A1 (CYtochrome P450 family): implicated via orthology, IEA based on CYP2B6 (Hsa), CYP2D6 (Hsa); IEA based on CYP2D6 (Hsa)
- cyp-33D1 (CYtochrome P450 family): implicated via orthology, IEA based on CYP2D6 (Hsa); IEA based on CYP2B6 (Hsa), CYP2D6 (Hsa)
- cyp-34A6 (CYtochrome P450 family): implicated via orthology, IEA based on CYP2D6 (Hsa); IEA based on CYP2B6 (Hsa), CYP2D6 (Hsa)
- tag-266 (Golgin subfamily A member 7/ERF4 domain-containing protein): implicated via orthology, IEA based on CHIC2 (Hsa)
- gcp-2.1 (Glutamate carboxypeptidase 2 homolog): marker via orthology, IEA based on TFR2 (Hsa)
- chil-8 (GH18 domain-containing protein): marker via orthology, IEA based on CHI3L1 (Hsa)
- cyp-33C5 (CYtochrome P450 family): implicated via orthology, IEA based on CYP2B6 (Hsa), CYP2D6 (Hsa); IEA based on CYP2D6 (Hsa)
- chil-17 (GH18 domain-containing protein): marker via orthology, IEA based on CHI3L1 (Hsa)
- cyp-33B1 (CYtochrome P450 family): implicated via orthology, IEA based on CYP2B6 (Hsa), CYP2D6 (Hsa); IEA based on CYP2D6 (Hsa)
- pat-3 (Integrin beta pat-3): implicated via orthology, IEA based on ITGB3 (Hsa)
- wht-1 (ABC transporter ATP-binding protein/permease wht-1): marker via orthology, IEA based on ABCG2 (Hsa)
- cyp-33C8 (CYtochrome P450 family): implicated via orthology, IEA based on CYP2B6 (Hsa), CYP2D6 (Hsa); IEA based on CYP2D6 (Hsa)
- cyp-34A5 (CYtochrome P450 family): implicated via orthology, IEA based on CYP2D6 (Hsa); IEA based on CYP2B6 (Hsa), CYP2D6 (Hsa)
- mrp-2 (ABC-type glutathione-S-conjugate transporter): marker via orthology, IEA based on ABCC3 (Hsa)
- ced-9 (Apoptosis regulator ced-9): implicated via orthology, IEA based on BCL2 (Hsa) | marker via orthology, IEA based on BCL2 (Hsa), BCL2L1 (Hsa)
- F59F5.3 (Protein kinase domain-containing protein): marker via orthology, IEA based on FLT3 (Hsa) | implicated via orthology, IEA based on FLT3 (Hsa); IEA based on FLT3 (Hsa), KIT (Hsa)
- ver-3 (Tyrosine-protein kinase receptor ver-3): implicated via orthology, IEA based on Flt3 (Mmu)
- idh-2 (Isocitrate dehydrogenase): implicated via orthology, IEA based on IDH2 (Hsa)
- chil-11 (GH18 domain-containing protein): marker via orthology, IEA based on CHI3L1 (Hsa)
- chil-23 (GH18 domain-containing protein): marker via orthology, IEA based on CHI3L1 (Hsa)

Further genes annotated to more specific terms (10):
- bro-1 (Core-binding factor subunit beta homolog bro-1)
- nhl-2 (B box-type domain-containing protein)
- set-28 (SET domain-containing protein)
- zfp-2 (Zinc finger protein zfp-2)
- T04C9.1 (Rho GTPase-activating protein 26;SH3 domain-containing protein)
- ulp-5 (Ubiquitin-like protease family profile domain-containing protein)
- gmps-1 (putative GMP synthase)
- sex-1 (Steroid hormone receptor family member cnr14)
- ncam-1 (NCAM (neural cell adhesion molecule) homolog)
- unc-62 (Homeobox protein unc-62)
